Organism: Saccharomyces cerevisiae S288C
Source: Gene Ontology annotations
Aspect: cellular component
Evidence codes: IBA biological aspect of ancestor; IDA direct assay; IPI physical interaction

Genes annotated directly (2):
- BUB1 (protein kinase BUB1): part of, IPI PMID:17227844; IDA PMID:24066227
- BUB3 (Bub3p): part of, IPI PMID:17227844; IDA PMID:24066227; IBA

GO term: bub1-bub3 complex
Protein complex that associates with the kinetochores.
Identifier: GO:1990298
Parent terms: is a protein-containing complex
